Organism: Homo sapiens
Source: Harmonizome dataset DISEASES Text-mining Gene-Disease Association Evidence Scores
Set type: disease
Association: gene-disease associations from automated text-mining of biomedical literature
Measurement: association by text-mining

Genes (42):
ATP12A ATP4A HRH2 APLF F2 PTGS2 ACVRL1 PTGS1 SCAI OR10K2 PIN4 ALB VWF CYP2C19 CD34 SST ENG FLNA OR10T2 OCM2 OCM CNGB3 MRS2 RSPO1 HGFAC
PDGFRA FYN ADGRV1 F7 THEM4 GPBAR1 OCA2 IKZF3 MIXL1 OR10K1 F13A1 IFT122 POU2F3 SMAD4 MARS1 GAST RAF1

Gene list: active peptic ulcer disease
